Transcription factor: ALX1 (ALX homeobox 1)
Species: Homo sapiens
Database: ChEA3 tissue library, all tissues
Content: genes co-expressed with the factor in samples of this tissue

Co-expressed genes (300):
RPS2P41, PMEL, LETM1P2, MRPL21, MTMR2, MLANA, MITF, LRRC7, NDUFC2, POP7, TYR, HOXA13, CENPW, SLC25A5, RPL13P4, OCA2, ZNF547, CTD-2062A1.2, RP11-1084J3.1, TBC1D7, H2AZ1, ZNF833P, EME1, NUS1, PIR,
PHB1, SLC45A2, MORF4L1P5, NEMF, KATNBL1, PDCD5, GPR143, BIRC5, EMC6, PHACTR1, ACAP2, SOX10, COA6, C10orf90, NDUFB8, ALG6, UQCRH, SLC24A5, GSTP1, PRDX4, ARRDC3, SOD1, CCT5P2, PSMB5, ALG8,
ERCC6L, SLC35F2, SNRPC, RP11-447H19.4, SRSF6, RP11-365D23.2, MRPL14, FEZF1, POLR2I, PSMB7, CDK2, PSMB1, RP4-595K12.2, TYRP1, PSMB4, BP-2171C21.6, NME2, PSMB6, TOMM5, NME1, CNIH4, RAN, POMP, PIN4, IGHVII-28-2,
ATP5PO, SNRPD3, LRR1, PSMA7, TIMM8A, RPL23AP93, SNRPD2, EIF3I, NIPSNAP2, C1QBP, AC090958.1, TWIST1, TMA16, EIF2S3, MARCHF11, HDDC2, ZNF345, DCUN1D5, ENPP7P10, DYNC2H1, DCT, MRPS7, MCMBP, HACD3, EIF4A3,
ABCB5, TIMM17A, GMNN, PCMT1, NDUFAB1, AUNIP, TOMM6, SNRNP25, SNRPF, CTD-2562G15.2, MICOS10, DEPDC7, CLNS1A, CDKN3, HOXB1, TFAP2A, NDUFA5P2, RPS7, MRPL27, EIF1AX, HOXD8, ANXA5, UBE2T, MRPL15, ZNF16,
MRPL51, SNRPA1, HHIPL1, TIMM13, CYCSP10, OR7A19P, CCT5, HYCC1, RPL7AP33, MRPS15, NRG4, ATP5MC1, NHP2, TRPM1, TMEM256, UQCC5, DPCD, TPI1, MRE11, NDUFB11, ARPC1A, NPB, CCDC82, SLIRP, GPN3,
RPL36, PRDX1, TAS2R31, CCT3, RPL36A, S100A13, SNRPE, POLR2F, TMEM14C, RPL7A, AC108059.1, CCT8, EXO1, RP4-612C19.1, IFNA1, RPL38, STRA13, MRPL12, MTFP1, RNASEH2A, ANAPC11, RBM8A, RP11-553K23.2, ATP5MF, MAD2L1,
CDC42BPA, ADISSP, SUMO2, VDAC2, NUDCD2, SNRPB, CKS1B, GGH, RFC5, TAC3, LDHA, GLO1, GTF2A2, MRPL17, ASNSD1, HPRT1, NGFR, CDC6, MRPL37, TOMM22, NUP155, NDUFS6, INTS12, POLR3K, MRPL34,
TUBG1, ESPL1, GINS2, TIMM21, PSMG1, RPS17, RPL35A, BCCIP, CCT2, NDUFB6, FOXD3, CHRND, RP11-317B17.4, ZNF302, KNSTRN, ATP5PF, ZWINT, COA4, SPCS2, RAD51AP1, MPP3, SLC6A15, ZNF572, SDHAF3, METTL6,
CHCHD4, GINS3, TSFM, CNOT8, CD36, LIN28B, MRPL40P1, LSM3, CCT4, EIF3K, PAK1IP1, TRIP13, NARS2, TIMCC, PRDM13, ASS1P2, PBK, RPS10, MRPS23, TXNDC17, GPS1, DTYMK, MCM4, SSBP1, GPATCH4,
MRPL36, MKKS, CDH19, NQO1, MDK, LDHB, SF3B5, RPS12, SLC25A13, PSMD11, CDK5, BBX, SLC18B1, RPF2, CCNB1, RP11-425L10.1, NDUFAF2, RPL26L1, SATB2, UTP4, CEP57, TK1, EXOSC7, SF3B6, RPS15,
VPS25, SRSF7, NDUFA9, SNRPG, COX5A, FEN1, SURF2, FZD9, C19orf53, DRG1, TIMM10, ZNF20, CCN3, CKAP2, MND1, NEDD8, ANKRD40, CMSS1, RTRAF, PARP1, SKA3, NUP133, VRK1, PSMA4, KIF20A
